Set: GOBP_POSITIVE_REGULATION_OF_EXTRACELLULAR_MATRIX_DISASSEMBLY
Species: Homo sapiens
Database: MSigDB 2026.2.Hs, GO biological process
Description: positive regulation of extracellular matrix disassembly
Exact source: GO:0090091

Members (14):
- CARMIL2 (capping protein regulator and myosin 1 linker 2)
- CLASP1 (cytoplasmic linker associated protein 1)
- CLASP2 (cytoplasmic linker associated protein 2)
- DDR2 (discoidin domain receptor tyrosine kinase 2)
- FSCN1 (fascin actin-bundling protein 1)
- HPSE (heparanase)
- IL6 (interleukin 6)
- MELTF (melanotransferrin)
- MIR205 (microRNA 205)
- PDPN (podoplanin)
- PLAU (plasminogen activator, urokinase)
- PLAUR (plasminogen activator, urokinase receptor)
- STAT3 (signal transducer and activator of transcription 3)
- TGFB2 (transforming growth factor beta 2)
